Organism: Canis lupus familiaris
Source: Gene Ontology annotations
Aspect: biological process
Evidence codes: IBA biological aspect of ancestor; IEA electronic annotation

Genes annotated directly (1):
- NLRC5 (NLR family CARD domain containing 5): involved in, IBA; IEA

Genes annotated directly: involved in, IEA (10):
CACTIN, CNOT7, DCST1, ISG15, METTL3, OAS1, OAS3, SAMHD1, STAT2, TTLL12

GO term: negative regulation of type I interferon-mediated signaling pathway
Any process that decreases the rate, frequency or extent of a type I interferon-mediated signaling pathway.
Identifier: GO:0060339
Synonyms: negative regulation of type I interferon-mediated signalling pathway
Parent terms: is a negative regulation of cytokine-mediated signaling pathway; is a negative regulation of innate immune response; is a regulation of type I interferon-mediated signaling pathway
Regulates: negatively regulates type I interferon-mediated signaling pathway
